# ethanolamine transport

Organism: Danio rerio
Source: Gene Ontology annotations
Aspect: biological process
Evidence codes: IEA electronic annotation; ISS sequence or structural similarity

The directed movement of ethanolamine into, out of or within a cell, or between cells, by means of some agent such as a transporter or pore. Ethanolamine (2-aminoethanol, monoethanolamine) is an amino alcohol that occurs widely in living organisms as a constituent of certain types of phospholipids, such as phosphatidylethanolamine.

Genes annotated directly (3):
- flvcr2a (FLVCR choline and putative heme transporter 2a): involved in, IEA
- flvcr2b (FLVCR choline and putative heme transporter 2b): involved in, IEA
- zgc:63569 (zgc:63569): involved in, ISS

Identifier: GO:0034229
Synonyms: 2-aminoethanol transport; monoethanolamine transport
Parent terms: is a amine transport; is a organic hydroxy compound transport
